# WP_CCL18_SIGNALING

Organism: Homo sapiens
Source: MSigDB 2026.2.Hs, WikiPathways

CCL18 signaling

Members (6):
AK4 CCR8 CDH2 MMP2 PTK2B ZEB2

Exact source: WP5097
